# sublingual duct

Organism: Mus musculus
Source: Alliance of Genome Resources curated wild-type expression
Aspect: anatomical structure

Genes expressed here (12):
- Krt14 (keratin 14): (TS28, immunohistochemistry) PMID:29181608; (TS27, immunohistochemistry) PMID:29181608
- Mki67 (antigen identified by monoclonal antibody Ki 67): (TS28, immunohistochemistry) PMID:29181608; (TS27, immunohistochemistry) PMID:29181608
- Krt13 (keratin 13): (TS27, immunohistochemistry) PMID:29181608; (TS28, immunohistochemistry) PMID:29181608
- Krt5 (keratin 5): (TS28, immunohistochemistry) PMID:29181608; (TS27, immunohistochemistry) PMID:29181608
- Ndrg2 (N-myc downstream regulated gene 2): (TS28, immunohistochemistry) PMID:16520977
- Acta2 (actin alpha 2, smooth muscle, aorta): (TS28, immunohistochemistry) PMID:29181608
- Krt8 (keratin 8): (TS28, immunohistochemistry) PMID:29181608; (TS27, immunohistochemistry) PMID:29181608
- Krt19 (keratin 19): (TS28, immunohistochemistry) PMID:29181608
- Krt4 (keratin 4): (TS27, immunohistochemistry) PMID:29181608; (TS28, immunohistochemistry) PMID:29181608
- Krt7 (keratin 7): (TS28, immunohistochemistry) PMID:29181608; (TS27, immunohistochemistry) PMID:29181608
- Nkx2-3 (NK2 homeobox 3): (TS28, knock-in reporter) PMID:12141427
- Krt18 (keratin 18): (TS28, immunohistochemistry) PMID:29181608; (TS27, immunohistochemistry) PMID:29181608

Identifier: EMAPA:36564
Parent terms: is a salivary duct; part of sublingual gland
